Transcription factor: NKX3-1 (NK3 homeobox 1)
Species: Homo sapiens
Database: ChEA3 tissue library, lung
Content: genes co-expressed with the factor in samples of this tissue

Co-expressed genes (300):
SPATA4 KLLN PPM1N PCNX2 RP11-334E6.2 TTC39C SLC30A7 SLC2A4 SLC4A1 FBXL17 NR6A1 LRRC37A EFR3B KXD1 CYCSP35 KLHL30 RP5-994D16.11 WIPF3 DCUN1D3 EMX2 SULT1A1 BCDIN3D DPP6 RSRC1 U2AF1L4
HMGN1P14 ARID3A AC091493.1 ZNF280B LLNLF-187D8.1 BAP1 PRCP RP11-113I24.1 SCUBE1 SLC60A2P1 KCNJ3 LYPD4 ENPP1 SDC3 MTHFD2P1 FADS3 SLC26A4 SLC17A8 ACVR2A LRRC4C GRM3 PDGFA RP11-93O17.2 ZNF333 ZNF268
AC000367.1 AMER3 GPLD1 USF1 PPARA ZNF578 MDGA2 CNKSR2 TIMM50 GPR35 TRIM72 MEMO1 TOX4 DAW1 KIAA1210 FAM110B SYT14 MYOG SLC25A48 CCNC FAM234B RP11-503N18.5 SHROOM1 GPR85 ADNP
FGF8 HTATSF1P1 CACNA1A NOG MIA2 BROX PIGX RP11-451G4.2 RP11-43P5.1 SUZ12P1 FGF18 CT55 GPATCH2 MARVELD3 DPF3 RSKR ZNF66 TNFRSF13C DR1 BPNT1 CELF4 NTNG1 PCDHB1 MOGAT3 SSH1
MIXL1 ZNF414 LPIN3 FMR1 GCNT4 PLD5 CDKL1 CTD-2299E8.1 PTGIR DCLRE1C RP3-455H14.1 PCDHGA10 AC083899.1 PPIL6 FAM76A TRIM59 BAG4 RNASEH2B ZNF570 CPEB1 RP11-703I16.3 PDE11A RPS3AP46 FGF12 COMMD4
AC073055.2 CNR2 TRIM41 ZSWIM1 SLITRK1 ZNF546 NEK8 PGBD4 SERAC1 AL513523.1 AL513523.2 OR8B7P OSBPL6 METTL16 RP11-473P24.2 ADH6 HS3ST1 ABC7-42418200C9.1 ERCC4 RP11-820K3.2 NMD3 PAX5 THRB RHD ZNF652
RP4-569D19.5 WNT3 GCM1 RP11-324H7.1 ANKS1B TIAL1 SENP2 USP27X MYADML FAM184B RBM22P2 GRIN2A C10orf67 UBTFL9 RPGRIP1 RBFOX3 MRPS23 TWIST1 HAUS5 ACVR2B CELF5 RPS2P45 COA6 CADPS SPATA17
RNF122 CACNG2 GABBR2 NLGN3 ZC2HC1C PAK3 KBTBD7 RP11-354K4.1 SFI1 CHST5 GDPGP1 CTD-2062F14.2 SHOX EEF1A1P31 AC013470.6 SEC63P2 RAD52 RP1-34L19.1 DSTNP1 MON1B HDHD3 DAAM1 RP11-480O10.2 RALYL RP11-123C21.2
ZNF100 BTBD9 DNASE1 ALG14 KLF2P4 ZNG1E LTB4R B4GALT1 CAMK2B CCNDBP1 RNF150 PER2 ANKRD13D RND2 TRIM45 GBP1P1 FAM124A RRN3P3 RP11-484L7.1 PCSK6 MIX23 ZSCAN4 PLEKHA3 NEUROD1 NIFKP4
RAB2B NOX4 THAP5 BTBD7P1 ELAVL3 PARD6B SLC35F1 PCDHGB6 SRGAP2B CSF2RA ZNF969P NOCT HNRNPA1P40 ZNF70 PLAG1 KANK1 TRPM4 GPR83 ZNF483 AHDC1 SIX3 UBTFL11 VAMP2 TCEANC NPAS3
ANKS4B MED19 MIR1915HG IL5RA ASAP1 GPM6B LGI1 RPS14P4 MIMS1 ARHGAP44 OPRK1 SYCP3 ZNF320 FKBP9P1 SLC3A1 FOXB1 ZBTB20 RP11-532L16.1 CTSLP2 KLHL34 CTD-2369P2.10 HINT3 RP11-154D6.2 ZNF284 SP9
KIF3B PDZD7 ICA1L B3GAT2 VDAC1P8 SPMIP5 PCDH9 CACNA1E RP4-673D20.6 RP11-179A10.2 TIPE1 CRPPA MS4A10 MARVELD2 CEP41 COMP MTND5P27 STK31 ZNF286B PRLHR PRKN METTL9 PRAMEF17 RAD51C MYH7B
